LDB1 (Homo sapiens): relations recorded in curated interaction databases

LDB1 interacts with AR (IntAct/BioGRID) [PMID 33640491]; ATXN1 (IntAct/BioGRID/HPRD) [PMID 16713569]; BCL11B (DIP) [PMID 19497860]; BCL9 (BioGRID) [PMID 24981860]; BCL9L (BioGRID) [PMID 24981860]; BEX2 (BioGRID) [PMID 16314316]; BRCA1 (HPRD) [PMID 11751867]; CALML3 (BioGRID) [PMID 33961781]; CBFA2T3 (DIP/BioGRID/HPRD) [PMID 16407974, 19497860, 26593974]; CETN1 (IntAct/BioGRID) [PMID 28514442, 33961781]; CHD3 (DIP) [PMID 19497860]; CHD4 (DIP) [PMID 19497860]; CIC (BioGRID) [PMID 29844126]; CTDSP1 (HPRD) [PMID 14743429]; DNMT3L (BioGRID) [PMID 24952347]; DSCAM (IntAct) [PMID 35914814]; DTX2 (BioGRID) [PMID 35198878]; EP300 (BioGRID) [PMID 30110629]; ERG (IntAct/BioGRID) [PMID 35140242]; ESR1 (BioGRID/HPRD) [PMID 19117995]; FEV (IntAct/BioGRID) [PMID 35140242]; FOXA1 (IntAct/BioGRID) [PMID 25609649]; FOXC1 (IntAct/BioGRID) [PMID 25609649]; FOXE1 (IntAct/BioGRID) [PMID 25609649]; GATA1 (HPRD) [PMID 9214632].
LDB1 interacts with GATA2 (IntAct/BioGRID) [PMID 35140242]; HDAC1 (DIP) [PMID 19497860]; HDAC2 (DIP) [PMID 19497860]; HNF1B (IntAct/BioGRID) [PMID 35140242]; HNF4A (BIND) [PMID 14988562]; HNRNPL (BioGRID) [PMID 28611215]; HTT (IntAct) [PMID 32814053]; IDI2 (IntAct/BioGRID) [PMID 26186194, 28514442, 32296183, 33961781]; IRAK3 (BioGRID) [PMID 21988832]; IRF2BP2 (BioGRID) [PMID 26593974]; IRF4 (IntAct/BioGRID) [PMID 35140242]; ISL1 (IntAct/BioGRID/HPRD) [PMID 9452425, 20211142, 24981860, 26495868, 32296183]; ISL2 (IntAct/BioGRID) [PMID 24981860, 32296183, 33961781]; KDM1A (DIP) [PMID 19497860]; KLF5 (IntAct/BioGRID) [PMID 35140242]; LCOR (IntAct) [PMID 35914814]; LHX1 (IntAct/BioGRID) [PMID 32296183, 35140242]; LHX2 (IntAct/BioGRID) [PMID 20211142, 32296183, 35140242]; LHX3 (IntAct/BioGRID/HPRD) [PMID 12642495, 32296183, 33961781, 35140242]; LHX4 (IntAct/BioGRID) [PMID 24981860, 26186194, 28514442, 32296183, 33961781, 35140242]; LHX6 (IntAct/BioGRID) [PMID 25416956, 26186194, 28514442, 32296183, 33961781, 35140242]; LHX8 (IntAct/BioGRID) [PMID 25416956, 32296183, 35140242]; LHX9 (IntAct/BioGRID) [PMID 26186194, 28514442, 32296183, 33961781]; LMO1 (IntAct/BioGRID/HPRD) [PMID 9872335, 25416956, 32296183, 33961781]; LMO2 (IntAct/BioGRID/HPRD) [PMID 9209374, 9214632, 9391090, 12727888, 16314316, 17437998 and 5 more].
LDB1 interacts with LMO3 (IntAct/BioGRID/HPRD) [PMID 16189514, 20211142, 32296183, 33961781]; LMO4 (BIND/IntAct/BioGRID/HPRD) [PMID 9736723, 11751867, 12727888, 12925972, 15231748, 24981860 and 2 more]; LMX1A (HPRD) [PMID 9315627]; LMX1B (IntAct/BioGRID/HPRD) [PMID 12792813, 20211142, 25416956, 26186194, 28514442, 32296183 and 1 more]; LSM7 (IntAct/BioGRID) [PMID 21988832]; LYL1 (DIP) [PMID 19497860]; MFAP4 (BioGRID) [PMID 33961781]; NFIB (IntAct/BioGRID) [PMID 35140242]; NMD3 (BioGRID) [PMID 35831314]; NUDCD1 (IntAct) [PMID 29021621]; NXPH1 (BioGRID) [PMID 33961781]; ORC6 (BioGRID) [PMID 24981860]; PAX6 (IntAct/BioGRID) [PMID 35140242]; PAX7 (IntAct/BioGRID) [PMID 35140242]; PAX8 (IntAct/BioGRID) [PMID 35140242]; PAX9 (IntAct/BioGRID) [PMID 35140242]; PICK1 (IntAct/BioGRID) [PMID 28514442, 33961781]; POLR1B (IntAct/BioGRID) [PMID 21988832]; PPP1CA (BioGRID) [PMID 29669786]; PRKN (BioGRID) [PMID 35256949, 35509820]; PSMA1 (BioGRID) [PMID 21988832]; PSMA5 (BioGRID) [PMID 34831298]; PSMD10 (IntAct/BioGRID) [PMID 21988832]; PYGO1 (IntAct/BioGRID) [PMID 24981860]; RB1 (DIP/BioGRID) [PMID 10866689, 19497860].
LDB1 interacts with RBBP8 (HPRD) [PMID 11751867]; RBPJ (BioGRID) [PMID 36129980]; RCOR1 (DIP) [PMID 19497860]; RLIM (IntAct/BioGRID/HPRD) [PMID 11882901, 17437998, 20423330]; RNF38 (BioGRID) [PMID 12874135, 32021282]; RNF6 (BioGRID) [PMID 12874135]; RUNX1 (DIP) [PMID 19497860]; SOX10 (IntAct/BioGRID) [PMID 35140242]; SOX15 (IntAct/BioGRID) [PMID 35140242]; SOX17 (IntAct/BioGRID) [PMID 35140242]; SOX2 (IntAct/BioGRID) [PMID 35140242]; SOX6 (IntAct/BioGRID) [PMID 35140242]; SP1 (BioGRID) [PMID 12239153]; SP7 (IntAct/BioGRID) [PMID 35140242]; SSBP1 (HPRD) [PMID 12381786]; SSBP2 (IntAct/DIP/BioGRID/HPRD) [PMID 16189514, 19497860, 24981860, 26186194, 28514442, 31892537 and 1 more]; SSBP3 (IntAct/DIP/BioGRID/HPRD) [PMID 12381786, 19497860, 24981860, 25416956, 26186194, 26495868 and 4 more]; SSBP4 (IntAct/BioGRID/HPRD) [PMID 16189514, 24981860, 26186194, 28514442, 32296183, 33961781]; TAF1 (BioGRID) [PMID 16314316]; TAL1 (IntAct/DIP/BioGRID/HPRD) [PMID 9214632, 16407974, 19497860, 33961781, 35140242]; TBR1 (IntAct/BioGRID) [PMID 35140242]; TBXT (IntAct/BioGRID) [PMID 35140242]; TCF12 (DIP) [PMID 19497860]; TCF3 (DIP/BioGRID/HPRD) [PMID 9209374, 9214632, 16407974, 19497860]; TLE3 (BioGRID) [PMID 37689310].
LDB1 interacts with TLX1 (IntAct/BioGRID) [PMID 35140242]; TLX2 (IntAct/BioGRID) [PMID 35140242]; TLX3 (IntAct/BioGRID) [PMID 35140242]; TNIP2 (BioGRID) [PMID 27609421]; TOLLIP (IntAct/BioGRID/HPRD) [PMID 16189514]; TRIM33 (IntAct/BioGRID) [PMID 20447379, 20603019]; YWHAZ (IntAct) [PMID 16959763]; ZFHX3 (BioGRID) [PMID 35831314].
LDB1 is in a complex with BEX2 (CORUM) [PMID 16314316]; BRCA1 (CORUM) [PMID 11751867]; LMO2 (CORUM) [PMID 10866689, 16314316]; LMO4 (CORUM) [PMID 11751867]; NHLH2 (CORUM) [PMID 16314316]; RB1 (CORUM) [PMID 10866689]; RBBP8 (CORUM) [PMID 11751867]; TAL1 (CORUM) [PMID 10866689]; TCF3 (CORUM) [PMID 10866689].